# zymogen granule membrane (GO:0042589)

Organism: Mus musculus
Source: miEAA, GO Annotations indirect mature

microRNAs (36):
mmu-let-7b-5p, mmu-miR-1192, mmu-miR-129-5p, mmu-miR-136-5p, mmu-miR-148a-3p, mmu-miR-148b-3p, mmu-miR-149-5p, mmu-miR-150-5p, mmu-miR-152-3p, mmu-miR-181a-5p, mmu-miR-1933-3p, mmu-miR-1960, mmu-miR-216b-5p, mmu-miR-22-3p, mmu-miR-290a-5p, mmu-miR-292a-5p, mmu-miR-3066-5p, mmu-miR-3097-3p, mmu-miR-3110-5p, mmu-miR-324-3p, mmu-miR-329-3p, mmu-miR-342-3p, mmu-miR-34c-5p, mmu-miR-362-3p, mmu-miR-377-3p,
mmu-miR-3966, mmu-miR-425-5p, mmu-miR-434-3p, mmu-miR-453, mmu-miR-495-3p, mmu-miR-5125, mmu-miR-5127, mmu-miR-717, mmu-miR-7a-5p, mmu-miR-7b-5p, mmu-miR-9-5p
